Organism: Danio rerio
Source: Alliance of Genome Resources disease annotations
Evidence codes: IEA electronic annotation

Associated genes (2):
- dspa (desmoplakin a): implicated via orthology, IEA based on DSP (Hsa), Dsp (Mmu)
- dspb (desmoplakin b): implicated via orthology, IEA based on DSP (Hsa), Dsp (Mmu)

Disease: arrhythmogenic right ventricular dysplasia 8
An arrhythmogenic right ventricular dysplasia that has material basis in heterozygous mutation in the gene encoding desmoplakin (DSP) on chromosome 6p24.
Identifier: DOID:0110076
Synonyms: arrhythmogenic right ventricular cardiomyopathy 8; arrhythmogenic right ventricular cardiomyopathy, type 8; ARVC8; ARVD8; familial arrhythmogenic right ventricular dysplasia 8
Parent terms: is a arrhythmogenic right ventricular cardiomyopathy; is a autosomal dominant disease
